endoderm development
Danio rerio, FishEnrichr library Phenotype GeneRIF Predicted zscore

Set type: genes predicted for the term from their co-expression with genes already linked to it

Genes (119):
rbpja, dkc1, snw1, her11, cdk2, tbp, nucleolin, dtl, smarcc1a, tp53, cdh1, vgll4l, hes3, vox, slc43a1a, cdt1, ruvbl2, ddx39ab, ftr82, uhrf1, ttk, tbx16, cnot8, rarab, arf5,
snu13b, ncapd2, pwp2h, yap1, wnt8a, alcamb, ddx27, lft1, smo, ssrp1a, fzd7b, bmp2b, rac1a, smad5, has2, klf17, foxa3, sox11b, ror2, asb11, mych, ezh2, dhx16, hcfc1a, elavl1a,
rbmx, gpc4, gar1, her1, bms1, tnpo2a, arf1, ctnna1, fgf3, noto, grhl3, cdc25b, ccnd1, metap2b, aurka, akap12b, sall4, ism1, smarca4a, tjp3, ajuba, etv4, her7, rrm2, ncaph,
fgf8a, nog1, gspt1l, rad21a, apela, wnt11, racgap1, gsc, sox3, sae1, pard6gb, her5, cyp26a1, pou5f3, tdgf1, gdf3, chrd, lfng, efnb2b, dvl2, sox32, esco2, sp1, fgfr1a, fbl,
ctnnb2, id1, stm, hdac1, epb41l5, ryk, snai1a, aplnrb, ctcf, vangl2, amotl2a, chd7, irx7, pak4, pnn, cdc6, sfrp1a, tbxta, vrtn
